PAF1
Saccharomyces cerevisiae, YeastEnrichr library GO Biological Process 2018

Set type: genes annotated to a Gene Ontology biological process

Genes (24):
BRE1, BRE2, CCL1, CTR9, DST1, ESA1, GAT3, GAT4, RPA12, RPA14, RPA190, RPC10, RPC19, RSF1, SET2, SUP45, TAF2, TFB1, TFB2, TFB3, TFB4, TFB5, TFC1, THO1
